Phenotype: protein/peptide accumulation: decreased (nocodazole)
Species: Saccharomyces cerevisiae S288C
Database: Saccharomyces Genome Database phenotype annotations
Parent terms: is a protein/peptide accumulation: decreased

Genes whose perturbation gives this phenotype (1):
- CDC20 (ubiquitin-protein transferase activating protein CDC20): conditional, classical genetics, elevated temperature (37°C), Cin8p degradation is accelerated in metaphase PMID:25025567; conditional, classical genetics, elevated temperature (37°C), Clb5p degradation is accelerated in metaphase PMID:25025567; repressible, classical genetics, securin degradation is accelerated in metaphase PMID:25025567
